Transcription factor: REPIN1 (replication initiator 1)
Species: Homo sapiens
Database: ChEA3 tissue library, hematopoietic
Content: genes co-expressed with the factor in samples of this tissue

Co-expressed genes (300):
INTS1, SBF1, ATXN2L, ATP2A3, NEURL4, NUMA1, PRR12, MAZ, NOP53, GRK2, TMEM259, SNRNP70, ANAPC2, PRRC2A, U2AF2, MTA1, FBXL19, CSNK1G2, SRRM2, HNRNPL, HNRNPUL1, HNRNPUL2-BSCL2, PPP6R1, TELO2, CICP14,
TLE5, PFKL, KDM5C, TP53I13, INPPL1, LRCH4, PTBP1, MYO18A, ZNF316, CAPN15, DCAF15, HCFC1, NELFB, RASGRP2, ZDHHC8, FAM53B, KLF16, ARHGAP45, RP11-958N24.1, CIC, EEF2, PCNX3, SIPA1, ZNF768, MAPK8IP3,
SUN2, SCRIB, CLCN7, RALY, PKN1, EIF4H, KMT2D, SYVN1, BAHCC1, PIEZO1, PPP1R9B, DDX54, GRAMD4, ARHGEF2, TRAF7, DGKZ, AKT1, CEP131, ARHGEF18, ILF3, SCAF1, ARHGAP4, SEPTIN9, NUP210, TTC7A,
NDOR1, SF1, MTA2, INO80E, ACIN1, SF3A2, SENP3, KHSRP, UPF1, LENG8, LIMD2, CHD3, MARK2, DNM2, TSC22D4, CNOT3, ABHD17A, MYH9, ZMIZ2, TCF3, ZNF598, ZNF865, HNRNPUL2, BAG6, ATP13A1,
H1-10, GANAB, PSMD3, UBTF, USF2, ZBTB12, TRIM28, PBX2, RAPGEF1, TNK2, ABHD16B, NCOR2, PARP10, LAMP1, UBALD1, RP11-1212A22.1, DOT1L, FBRSL1, GNB1, CLASRP, SLC4A2, SDF4, NOP9, POLR2A, PPP1R12C,
DAZAP1, RP4-816N1.8, HDAC10, SPPL2B, CCDC106, MAFK, PPP6R2, CHPF2, ACTN4, FZR1, SRCAP, RCSD1, ATXN7L3, PKD1P1, ARHGDIA, PHF2, WDTC1, DDX17, ERF, EWSR1, LMNB2, TACC3, TNRC18, TBC1D9B, ARHGEF1,
CSK, GPSM1, ESRRA, AP3D1, REXO1, SART1, ABCA7, PLXND1, YKT6, AP1B1, MAF1, CPSF1, TMEM102, LINGO3, NACC1, PBXIP1, BRD2, MEF2D, ARHGAP33, LMF2, HNRNPA0, BLTP2, USP19, MIB2, SLC38A10,
KCNAB2, TRAF4, APH1A, RPS2, POM121, RASAL3, TAF15, ARFGAP1, PNPLA2, MGAT4B, HMGA1, ZMIZ1, SYMPK, ZNF777, CYBA, HNRNPK, LMNB1, NRROS, BTBD2, GNAI2, GLYR1, CTC-281F24.5, HIP1R, PHRF1, DGCR2,
GSK3A, PCSK4, FREY1, UBA1, RBM42, TTYH3, FBRS, RHOT2, GRK6, LTB4R2, CDKN1B, IQSEC3P1, FAM78A, CLPTM1, PPAN-P2RY11, CCAR2, TMEM129, DPP7, TRABD, RAI1, LOC440461, TAOK2, ISY1-RAB43, PRPF19, CHTF18,
POM121C, SMARCB1, SRRT, SCYL1, RAB40C, ACADVL, MAN2B1, SND1, CARMIL2, ZNF646, CBFA2T3, CAPN1, CORO1B, SH3BP5L, PPP1R18, DOCK2, FUS, GTPBP6, CHTF8, CARD11, MID1IP1, TBC1D10C, CLSTN1, KLHL17, UNC13D,
H2AX, LRRC45, CBX4, SMARCD2, SPN, WASH5P, ACAP3, NSMF, KREMEN2, MLLT6, LEMD2, ZC3H7B, IDH2, DDX39B, RAB35, HSF1, PLEKHM2, MARCKSL1P1, SBNO2, MOGS, KIFC2, IZUMO4, CDC42BPG, JUND, EDC4,
CALML6, USP20, LRFN4, FSCN2, WDR81, CHERP, IRAK1, HNRNPM, ZNF219, TLN1, LSM14B, PTPN23, MYO15B, OGFR, PI4KA, FLNA, MBD6, HDGF, RAVER1, FLII, RPL28, GNB2, RPS6KA4, ZNF787, GTF2I
